Autoinflammatory Disorders
Homo sapiens, PanelApp Australia gene panels (green: diagnostic grade; amber: borderline; red: low evidence)

This panel contains genes associated with systemic autoinflammatory diseases and periodic fever, including the following: - Defects affecting the inflammasome - Non-inflammasome related conditions - Type 1 Interferonopathies Updated with the July 2024 International Union of Immunological Societies Inborn Errors of Immunity Committee classifications. This panel was originally developed for the Melbourne Genomics Immunology Flagship by Dr Fiona Moghaddas and Dr Seth Masters (Walter and Eliza Hall Institute).

Parent terms: is a Immunological disorders

Genes on the panel (113):
- IFIH1 (interferon induced with helicase C domain 1): green, (monoallelic; Aicardi-Goutieres syndrome 7, MIM#	615846)
- DNASE2 (deoxyribonuclease 2, lysosomal): green, (biallelic; Autoinflammatory-pancytopaenia syndrome, MIM# 619858) PMID:29259162 PMID:31775019
- OSMR (oncostatin M receptor): green, (biallelic; Inborn error of immunity, MONDO:0003778, OSMR-related) PMID:40970115
- ATAD3A (ATPase family AAA domain containing 3A): green, (both monoallelic and biallelic; inborn error of immunity MONDO:0003778; Harel-Yoon syndrome MONDO:0014958) PMID:34387651
- IL36RN (interleukin 36 receptor antagonist): green, (both monoallelic and biallelic; Psoriasis 14, pustular, MIM# 614204; Autoinflammatory syndrome, MONDO:0019751, IL36RN-related) PMID:21848462 PMID:21839423
- OTULIN (OTU deubiquitinase with linear linkage specificity): green, (both monoallelic and biallelic; Autoinflammation, panniculitis, and dermatosis syndrome, autosomal dominant, MIM# 621030; Autoinflammation, panniculitis, and dermatosis syndrome, autosomal rec) PMID:27523608 PMID:27559085
- PSMG2 (proteasome assembly chaperone 2): red, (biallelic; Proteasome-associated autoinflammatory syndrome 4, MIM#	619183; CANDLE syndrome) PMID:30664889
- RELA (RELA proto-oncogene, NF-kB subunit): green, (monoallelic; Mucocutaneous ulceration, chronic, MIM# 618287; periodic fever, inflammatory bowel disease, JIA)
- SH3BP2 (SH3 domain binding protein 2): green, (monoallelic; Cherubism, MIM# 118400) PMID:26152156 PMID:25705883
- CD48 (CD48 molecule): amber, (monoallelic; Inborn error of immunity, MONDO:0003778, CD48-related) PMID:41984595
- MVD (mevalonate diphosphate decarboxylase): green, (monoallelic; Porokeratosis 7, multiple types, MIM# 614714; Nonsyndromic genetic hearing loss MONDO:0019497, MVD-related, AR) PMID:30942823 PMID:33491095
- STING1 (stimulator of interferon response cGAMP interactor 1): green, (both monoallelic and biallelic; STING-associated vasculopathy, infantile-onset, MIM#	615934) PMID:25401470 PMID:25029335
- SIRT1 (sirtuin 1): red, (monoallelic; autoimmune disease, MONDO:0007179, SIRT1-related) PMID:23473037
- C2orf69 (chromosome 2 open reading frame 69): green, (biallelic; Combined oxidative phosphorylation deficiency-53 (COXPD53), MIM#619423) PMID:34038740 PMID:33945503
- QSER1 (glutamine and serine rich 1): red, (monoallelic; Neurodevelopmental disorder, MONDO:0700092, QSER1-related)
- RBCK1 (RANBP2-type and C3HC4-type zinc finger containing 1): green, (biallelic; Polyglucosan body myopathy 1 with or without immunodeficiency MIM# 615895; muscular weakness) PMID:29260357 PMID:29695863
- USP18 (ubiquitin specific peptidase 18): green, (biallelic; Pseudo-TORCH syndrome 2, MIM#	617397) PMID:31940699 PMID:27325888
- IRAK2 (interleukin 1 receptor associated kinase 2): amber, (biallelic; Immune dysregulation, MONDO:0957790, IRAK2-related) PMID:39299377 PMID:42168171
- TREX1 (three prime repair exonuclease 1): green, (both monoallelic and biallelic; {Systemic lupus erythematosus, susceptibility to}	152700; Aicardi-Goutieres syndrome 1, dominant and recessive	225750)
- SERPINA1 (serpin family A member 1): green, (biallelic; Emphysema-cirrhosis, due to AAT deficiency, MIM#	613490) PMID:33516773
- SAT1 (spermidine/spermine N1-acetyltransferase 1): green, (x-linked; Systemic lupus erythematosus, MONDO:0007915, SAT1-related) PMID:25977808
- IL1R1 (interleukin 1 receptor type 1): red, (monoallelic; Chronic recurrent multifocal osteomyelitis 3, MIM#	259680) PMID:37315560
- FDFT1 (farnesyl-diphosphate farnesyltransferase 1): green, (monoallelic; porokeratosis MONDO:0006602, FDFT1-related) PMID:38653249
- HCK (HCK proto-oncogene, Src family tyrosine kinase): green, (monoallelic; Autoinflammation with pulmonary and cutaneous vasculitis, MIM#620296) PMID:41920357
- PSMA3 (proteasome 20S subunit alpha 3): amber, (other; Proteasome-associated autoinflammatory syndrome 1 and digenic forms, MIM#256040) PMID:26524591
- IL1RN (interleukin 1 receptor antagonist): green, (biallelic; Interleukin 1 receptor antagonist deficiency, MIM# 612852) PMID:19494218 PMID:32819369
- OAS1 (2'-5'-oligoadenylate synthetase 1): green, (monoallelic; Immunodeficiency 100 with pulmonary alveolar proteinosis and hypogammaglobulinaemia, MIM#618042) PMID:34145065
- ZNFX1 (zinc finger NFX1-type containing 1): green, (biallelic; Immunodeficiency 91 and hyperinflammation, MIM# 619644) PMID:33872655
- DNASE1L3 (deoxyribonuclease 1L3): green, (biallelic; Systemic lupus erythematosus 16, MIM#	614420) PMID:22019780 PMID:30008451
- OAS2 (2'-5'-oligoadenylate synthetase 2): green, (biallelic; Autoinflammation and autoimmunity, systemic, with immune dysregulation 2, MIM# 621409) PMID:36538032
- NLRP1 (NLR family pyrin domain containing 1): green, (both monoallelic and biallelic; Autoinflammation with arthritis and dyskeratosis, MIM#	617388; Palmoplantar carcinoma, multiple self-healing	615225) PMID:27965258 PMID:31484767
- TNFRSF1A (TNF receptor superfamily member 1A): green, (monoallelic; Periodic fever, familial, MIM# 142680) PMID:10199409
- FDPS (farnesyl diphosphate synthase): green, (monoallelic; porokeratosis 9, multiple types MONDO:0014713) PMID:26202976 PMID:30561051
- PLD4 (phospholipase D family member 4): green, (biallelic; Systemic lupus erythematosus 18, MIM# 621369)
- PSMD12 (proteasome 26S subunit, non-ATPase 12): green, (monoallelic; Stankiewicz-Isidor syndrome	MONDO:0054591) PMID:39641441 PMID:35080150
- BIRC3 (baculoviral IAP repeat containing 3): amber, (both monoallelic and biallelic; Inborn error of immunity, MONDO:0003778) PMID:42335979
- PLCG2 (phospholipase C gamma 2): green, (monoallelic; Autoinflammation, antibody deficiency, and immune dysregulation syndrome MIM#614878) PMID:31853824 PMID:32671674
- STAT2 (signal transducer and activator of transcription 2): green, (biallelic; Autoinflammatory disorder) PMID:31836668 PMID:32092142
- NLRC4 (NLR family CARD domain containing 4): green, (monoallelic; Familial cold autoinflammatory syndrome 4 - MIM#616115; Autoinflammation with infantile enterocolitis - MIM#616050) PMID:25217959 PMID:25385754
- DNAJC17 (DnaJ heat shock protein family (Hsp40) member C17): amber, (biallelic; Inborn error of immunity, MONDO:0003778, DNAJC17-related)
- POLA1 (DNA polymerase alpha 1, catalytic subunit): green, (x-linked; Pigmentary disorder, reticulate, with systemic manifestations, X-linked, MIM#	301220) PMID:27019227
- IRAK4 (interleukin 1 receptor associated kinase 4): green, (biallelic; Autoinflammatory syndrome, MONDO:0019751, IRAK4-related)
- ALPK1 (alpha kinase 1): green, (monoallelic; Retinal dystrophy, optic nerve edema, splenomegaly, anhidrosis, and migraine headache (ROSAH) syndrome, MIM#614979; Periodic fever, aphthous stomatitis, pharyng) PMID:31053777 PMID:35868845
- PIK3CG (phosphatidylinositol-4,5-bisphosphate 3-kinase catalytic subunit gamma): green, (biallelic; Immunodeficiency 97 with autoinflammation, MIM# 619802; Immune dysregulation) PMID:32001535 PMID:31554793
- ZNF334 (zinc finger protein 334): red, (monoallelic; Familial cold autoinflammatory syndrome, MONDO:0018768, ZNF334-related)
- ADAR (adenosine deaminase RNA specific): green, (biallelic; Aicardi-Goutieres syndrome 6, MIM#	615010)
- CTLA4 (cytotoxic T-lymphocyte associated protein 4): green, (monoallelic; Immune dysregulation with autoimmunity, immunodeficiency, and lymphoproliferation MIM#616100; autoimmune lymphoproliferative syndrome due to CTLA4 haploinsuffic) PMID:39060684 PMID:38302222; (monoallelic; Autoimmune lymphoproliferative syndrome, type V, MIM# 616100) PMID:25213377 PMID:25329329
- RNASEH2B (ribonuclease H2 subunit B): green, (biallelic; Aicardi-Goutieres syndrome 2, MIM#	610181)
- WDR1 (WD repeat domain 1): green, (biallelic; Periodic fever, immunodeficiency, and thrombocytopenia syndrome, MIM#150550) PMID:27557945 PMID:29751004
- RNASEH2C (ribonuclease H2 subunit C): green, (biallelic; Aicardi-Goutieres syndrome 3, MIM#	610329)
- ARPC5 (actin related protein 2/3 complex subunit 5): green, (biallelic; Immunodeficiency 133 with autoimmunity and autoinflammation, MIM# 620565) PMID:37349293 PMID:37382373
- RNASEH2A (ribonuclease H2 subunit A): green, (biallelic; Aicardi-Goutieres syndrome 4, MIM#	610333)
- EGFR (epidermal growth factor receptor): green, (biallelic; Inflammatory skin and bowel disease, neonatal 2, MONDO:0014481)
- UBA1 (ubiquitin like modifier activating enzyme 1): green, (other; Autoinflammatory disease, adult onset; VEXAS syndrome (vacuoles, E1 enzyme, X-linked, autoinflammatory, somatic), MIM#301054) PMID:33108101
- LSM11 (LSM11, U7 small nuclear RNA associated): red, (biallelic; Aicardi-Goutieres syndrome MONDO:0018866) PMID:33230297
- FBXW11 (F-box and WD repeat domain containing 11): red, (monoallelic; Autoinflammatory disorder MONDO:0019751, FBXW11-related)
- HAVCR2 (hepatitis A virus cellular receptor 2): green, (biallelic; T-cell lymphoma, subcutaneous panniculitis-like, MIM#	618398) PMID:30374066 PMID:30792187
- SKAP2 (src kinase associated phosphoprotein 2): red, (monoallelic; Inborn error of immunity, MONDO:0003778) PMID:40771593 PMID:34172489
- IL6ST (interleukin 6 cytokine family signal transducer): red, (monoallelic; Immunodeficiency 94 with autoinflammation and dysmorphic facies 	619750) PMID:33517393
- PSMA5 (proteasome 20S subunit alpha 5): red, (other; Inborn error of immunity, MONDO:0003778, PSMA5-related; PRAAS/CANDLE)
- RNF31 (ring finger protein 31): green, (biallelic; Immunodeficiency 115 with autoinflammation, MIM# 620632) PMID:26008899 PMID:30936877
- SHARPIN (SHANK associated RH domain interactor): green, (biallelic; Autoinflammation with episodic fever and immune dysregulation, MIM# 620795)
- POMP (proteasome maturation protein): green, (monoallelic; proteasome-associated autoinflammatory syndrome 2 MONDO:0054700) PMID:29805043
- ADA2 (adenosine deaminase 2): green, (both monoallelic and biallelic; Vasculitis, autoinflammation, immunodeficiency, and haematologic defects syndrome, MIM# 615688) PMID:24552284 PMID:24552285
- SCGN (secretagogin, EF-hand calcium binding protein): amber, (biallelic; ulcerative colitis, MONDO:0005101) PMID:31663849
- SLC29A3 (solute carrier family 29 member 3): green, (biallelic; Histiocytosis-lymphadenopathy plus syndrome, MIM# 602782) PMID:18940313 PMID:19336477
- NLRP3 (NLR family pyrin domain containing 3): green, (monoallelic; Familial cold inflammatory syndrome 1, MIM# 120100; Deafness, autosomal dominant 34, with or without inflammation, MIM# 617772) PMID:12032915 PMID:12483741
- NOD2 (nucleotide binding oligomerization domain containing 2): green, (both monoallelic and biallelic; Blau syndrome, MIM# 186580; {Inflammatory bowel disease 1, Crohn disease} 266600) PMID:15459013 PMID:11385576
- CDC42 (cell division cycle 42): green, (monoallelic; Neonatal-onset cytopaenia with dyshaematopoiesis; autoinflammation) PMID:31601675 PMID:32303876
- AP1M2 (adaptor related protein complex 1 subunit mu 2): red, (biallelic; Inborn error of immunity, MONDO:0003778) PMID:41451456
- TRNT1 (tRNA nucleotidyl transferase 1): green, (biallelic; Sideroblastic anaemia with B-cell immunodeficiency, periodic fevers, and developmental delay, MIM# 616084) PMID:25193871 PMID:23553769
- RIGI (RNA sensor RIG-I): green, (monoallelic; Lupus Nephritis, MONDO:0005556, DDX58-related)
- MVK (mevalonate kinase): green, (both monoallelic and biallelic (but biallelic mutations cause a more severe disease form); Hyper-IgD syndrome (MIM#260920); Mevalonic aciduria (MIM#610377)) PMID:29047407 PMID:26409462
- PTCRA (pre T cell antigen receptor alpha): green, (biallelic; Immunodeficiency 126, MIM# 620931) PMID:38422122
- ELANE (elastase, neutrophil expressed): green, (monoallelic; Neutropenia, cyclic MIM#162800) PMID:33968054 PMID:3124897
- TLR8 (toll like receptor 8): green, (x-linked; Autoinflammatory syndrome MONDO:0019751, TLR8-associated) PMID:34981838 PMID:33512449
- PSMB10 (proteasome 20S subunit beta 10): green, (biallelic; Proteasome-associated autoinflammatory syndrome 5, MIM# 619175) PMID:31783057 PMID:37600812
- TNFAIP3 (TNF alpha induced protein 3): green, (monoallelic; Autoinflammatory syndrome, familial, Behcet-like, MIM# 616744) PMID:26642243
- PSTPIP1 (proline-serine-threonine phosphatase interacting protein 1): green, (monoallelic; Autoinflammatory syndrome with cytopenia, hyperzincemia, and hypercalprotectinemia, MIMM# 601979; Pyogenic sterile arthritis, pyoderma gangrenosum, and acne, MI) PMID:11971877 PMID:34938582
- IKBKG (inhibitor of nuclear factor kappa B kinase regulatory subunit gamma): green, (x-linked; Autoinflammatory disease, systemic, X-linked, MIM#	301081) PMID:31874111 PMID:35289316
- PSMB8 (proteasome 20S subunit beta 8): green, (both monoallelic and biallelic; Proteasome-associated autoinflammatory syndrome 1, MIM# 256040; MONDO:0054698) PMID:21129723 PMID:21881205
- JAK1 (Janus kinase 1): green, (monoallelic; Autoinflammation, immunde dysregulation, and eosinophilia, MIM# 618999) PMID:38563820 PMID:28111307
- CD274 (CD274 molecule): amber, (biallelic; Autoimmune disease, multisystem, infantile-onset, 5, MIM# 621235) PMID:38634869
- MEFV (MEFV innate immunity regulator, pyrin): green, (both monoallelic and biallelic; Familial Mediterranean fever, AD, MIM# 134610; Familial Mediterranean fever, AR, MIM# 249100) PMID:27030597 PMID:28835462
- LPIN2 (lipin 2): green, (biallelic; Majeed syndrome, MIM# 609628; Chronic recurrent multifocal osteomyelitis with congenital dyserythropoietic anaemia) PMID:15994876 PMID:33993107
- DPP9 (dipeptidyl peptidase 9): green, (both monoallelic and biallelic; Autoinflammatory syndrome MONDO:0019751, DPP9-related; recurrent fevers)
- CARD14 (caspase recruitment domain family member 14): green, (monoallelic; Psoriasis 2, MIM# 602723) PMID:34118208 PMID:31286971
- PSMB9 (proteasome 20S subunit beta 9): green, (monoallelic; Proteasome-associated autoinflammatory syndrome 3, digenic, MIM# 617591; Proteasome-associated autoinflammatory syndrome 6, MIM# 620796) PMID:26524591 PMID:34819510
- TOM1 (target of myb1 membrane trafficking protein): amber, (monoallelic; Immunodeficiency 85 and autoimmunity MIM#619510) PMID:31263572 PMID:40936361
- REXO2 (RNA exonuclease 2): amber, (monoallelic; Type 1 interferonopathy of childhood, MONDO:0957408, REXO2-related)
- AP1S3 (adaptor related protein complex 1 subunit sigma 3): amber, (monoallelic; {Psoriasis 15, pustular, susceptibility to} 616106) PMID:24791904 PMID:27388993
- NLRP12 (NLR family pyrin domain containing 12): green, (monoallelic; Familial cold autoinflammatory syndrome 2 - MIM#611762) PMID:18230725 PMID:21360512
- CEBPE (CCAAT enhancer binding protein epsilon): amber, (biallelic; Immunodeficiency 108 with autoinflammation , MIM#	260570)
- RC3H1 (ring finger and CCCH-type domains 1): amber, (biallelic; Relapsing HLH; Hemophagocytic lymphohistiocytosis, familial, 6, MIM#	618998) PMID:31636267
- ARF1 (ARF GTPase 1): green, (monoallelic; Type 1 interferrinopathy of childhood, MONDO:0957408, ARF1 related)
- COPA (coat protein complex I subunit alpha): green, (monoallelic; Autoimmune interstitial lung, joint, and kidney disease, MIM 616414) PMID:31455335 PMID:30804679
- FGR (FGR proto-oncogene, Src family tyrosine kinase): amber, (monoallelic; Inborn error of immunity, MONDO:0003778, FGR-related)
- RIPK1 (receptor interacting serine/threonine kinase 1): green, (monoallelic; autoinflammation with episodic fever and lymphadenopathy MONDO:0030018) PMID:31827280 PMID:31827281
- LYN (LYN proto-oncogene, Src family tyrosine kinase): green, (monoallelic; Autoinflammatory disease, systemic, with vasculitis MONDO:0957271) PMID:36932076 PMID:36122175
- TBK1 (TANK binding kinase 1): green, (biallelic; Autoinflammation with arthritis and vasculitis, MIM# 620880)
- SYK (spleen associated tyrosine kinase): green, (monoallelic; immunodeficiency 82 with systemic inflammation	MONDO:0030308) PMID:33782605
- ACP5 (acid phosphatase 5, tartrate resistant): green, (biallelic; Spondyloenchondrodysplasia with immune dysregulation, MIM#	607944; Short stature) PMID:26951490 PMID:21217755
- RNU7-1 (RNA, U7 small nuclear 1): green, (biallelic; Aicardi-Goutieres syndrome 9 (MIM#619487)) PMID:33230297 PMID:35748970
- STXBP3 (syntaxin binding protein 3): green, (biallelic; Inborn error of immunity, MONDO:0003778, STXBP3-related) PMID:33891011
- PMVK (phosphomevalonate kinase): green, (both monoallelic and biallelic (but biallelic mutations cause a more severe disease form); Autoinflammatory syndrome, MONDO:0019751, PMVK-related) PMID:36410683
- ADAM17 (ADAM metallopeptidase domain 17): green, (biallelic; Inflammatory skin and bowel disease, neonatal, 1, MIM# 614328; Recurrent infections) PMID:22010916 PMID:29560122
- PTPN2 (protein tyrosine phosphatase non-receptor type 2): green, (monoallelic; Autoinflammatory syndrome of childhood, MONDO:0957018, PTPN2-related) PMID:32499645 PMID:27658548
- PTPN1 (protein tyrosine phosphatase non-receptor type 1): green, (monoallelic; Type 1 interferonopathy of childhood, MONDO:0957408, PTPN1-related)
- SAMHD1 (SAM and HD domain containing deoxynucleoside triphosphate triphosphohydrolase 1): green, (biallelic; Aicardi-Goutieres syndrome 5, MIM#	612952)
- STAT4 (signal transducer and activator of transcription 4): green, (monoallelic; Disabling pansclerotic morphea of childhood MIM#620443)
- SERPINA3 (serpin family A member 3): amber, (monoallelic; Pustular psoriasis, MONDO:0022205) PMID:36828876 PMID:33961311
- PSMB4 (proteasome 20S subunit beta 4): amber, (other; Proteasome-associated autoinflammatory syndrome 3 and digenic forms, MIM# 617591) PMID:26524591
- NCKAP1L (NCK associated protein 1 like): green, (biallelic; immunodeficiency 72 with autoinflammation	MONDO:0033551) PMID:32647003
